# 19802007-Table2

Organism: Homo sapiens
Source: Harmonizome dataset GeneSigDB Published Gene Signatures
Set type: PubMedID
Association: gene-PubMedID associations by PubMedID of publication reporting gene signature
Measurement: association by data aggregation

Genes (16):
NODAL INHBA TNFSF10 IL36G GDF5 BMP7 TGFA IL1A CSF1 IFNG IL1B IL7 IL20 TNFSF4 CXCL8 TNF

Study: PMID:19802007
Link: http://genesigdb.org/genesigdb/signaturedetail.jsp?signatureId=19802007-Table2
